Organism: Caenorhabditis elegans
Source: WormBase phenotype annotations

Genes whose perturbation gives this phenotype (3):
- C33D12.11 (ncRNA): (allele) WB:WBVar00090818
- ceh-30 (Homeobox protein ceh-30): (allele) WB:WBVar00090818
- her-1 (Protein her-1): (allele) WBPaper00037660

Further genes annotated to more specific terms (6):
tra-2, egl-5, egl-1, C33D12.12, ced-9, sel-10

Phenotype: cell death sexually dimorphic variant
Animals exhibit variations in the rate or extent of programmed cell death as it pertains to a sex-specific feature, compared to control populations.
Identifier: WBPhenotype:0001218
Parent terms: is a apoptosis variant
Child terms with annotated genes: cell survival sexually dimorphic increased (4); cell death sexually dimorphic increased (8)
